Organism: Mus musculus
Source: miEAA, miRWalk Organs mature

microRNAs (3):
- mmu-miR-124-3p
- mmu-miR-141-3p
- mmu-miR-375-3p

microRNA set: Cytoskeleton
